monocarboxylic acid metabolic process
Sus scrofa, Gene Ontology annotations

The chemical reactions and pathways involving monocarboxylic acids, any organic acid containing one carboxyl (COOH) group or anion (COO-).

Identifier: GO:0032787
Synonyms: monocarboxylate metabolic process; monocarboxylic acid metabolism
Parent terms: is a carboxylic acid metabolic process
Child terms with annotated genes: acetate metabolic process (1); lactate metabolic process (5); pyruvate metabolic process (40); creatine metabolic process (2); fatty acid metabolic process (188); biotin metabolic process (1); bile acid metabolic process (14); glycolate metabolic process (1); pantothenate metabolic process (3); formate metabolic process (3); glucuronate metabolic process (4); retinoic acid metabolic process (13); glyoxylate metabolic process (5); monocarboxylic acid catabolic process (72); monocarboxylic acid biosynthetic process (100)
Aspect: biological process
Evidence codes: IEA electronic annotation

Genes annotated directly: involved in, IEA (4):
- CYP1A2 (cytochrome P450 family 1 subfamily A member 2)
- LOC100512795 (all-trans-retinol dehydrogenase [NAD(+)] ADH7)
- MCAT (malonyl-CoA-acyl carrier protein transacylase)
- OXSM (3-oxoacyl-ACP synthase, mitochondrial)

Further genes annotated to more specific terms (266):
A0A286ZVQ0, A0A287APX3, A0A8W4FAB6, AACS, ABCD1, ABCD2, ABCD3, ABCD4, ABHD1, ABHD2, ABHD3, ACACA, ACACB, ACAD10, ACAD11, ACAD9, ACADL, ACADM, ACADS, ACADSB, ACADVL, ACBD4, ACBD7, ACLY, ACOT11,
ACOT12, ACOT6, ACOT8, ACOX1, ACOX2, ACOX3, ACOXL, ACSBG1, ACSBG2, ACSF2, ACSF3, ACSL1, ACSL3, ACSL4, ACSL5, ACSL6, ACSM3, ACSM4, ACSM5, ADH1C, ADH4, ADIPOR1, ADPGK, ADTRP, AGXT,
AGXT2, AKR1A1, AKR1B1, AKR1C1, AKR1C2, AKR1C3, AKR1D1, ALDH1A1, ALDH1A2, ALDH1A3, ALDH8A1, ALDOA, ALDOB, ALDOC, ALKBH7, ALOX12, ALOX12B, ALOX15, ALOX15B, ALOX5, ALOXE3, ANGPTL3, ASPA, AUH, BAAT,
BDH2, BDKRB1, BPGM, CBR4, CD74, CES1, CHKB, CPT1A, CPT1B, CPT1C, CPT2, CRAT, CROT, CRYL1, CTHRC1, CYP1B1, CYP26A1, CYP26B1, CYP26C1, CYP27A1, CYP2B6B, CYP2C297, CYP2C301, CYP2C33, CYP2C42,
CYP2D6, CYP2E1, CYP2F1, CYP2G2, CYP2U1, CYP2W1, CYP39A1, CYP4V2, CYP7A1, CYP7B1, CYP8B1, DAGLA, DCXR, DECR1, DECR2, DHRS9, DLAT, DLD, ECH1, ECHS1, ECI1, ECI2, EHHADH, ELOVL1, ELOVL2,
ELOVL3, ELOVL4, ELOVL5, ELOVL6, ELOVL7, ENO1, ENO2, ENO3, ENO4, EPHX1, ETFB, FAAH, FADS1, FADS2, FADS3, FAH, FASN, GAMT, GAPDH, GAPDHS, GATM, GBA2, GCDH, GGT5, GLYATL2,
GPI, GPX1, GPX4, GRHPR, HACD1, HACD2, HACD3, HACD4, HACL1, HADH, HADHA, HADHB, HAO1, HAO2, HK1, HK2, HK3, HKDC1, HOGA1, HPGDS, HSD17B10, HSD17B4, HSD17B8, HTD2, HYI,
INS, LDHA, LDHB, LDHC, LDHD, LIAS, LIPC, LIPG, LOC100510957, LOC100515185, LOC100522569, LOC100736962, LOC100739163, LOC100739741, LPIN2, LPIN3, LPL, LTC4S, MATCAP2, ME3, MECR, MGLL, MIF, MLYCD, MTHFD1L,
MTHFD2, MTLN, NAAA, NDUFAB1, NPC1, OLAH, OTOL1, PANK2, PCCA, PCCB, PDHA1, PDHB, PDHX, PEDS1, PEX2, PFKFB2, PFKL, PFKM, PFKP, PGAM1, PGAM2, PGK1, PGK2, PHYH, PKLR,
PKM, PLA2G1B, PLA2G2F, PNLIP, PNLIPRP1, PNLIPRP2, PNLIPRP3, PNPLA3, PNPLA8, PPARD, PRXL2B, PTGDS, PTGES2, PTGES3, PTGIS, PTGR1, PTGR2, PTGS1, PTGS2, RBP1, SCD, SGPL1, SGSM2, SHMT2, SLC16A3,
SLC27A1, SLC27A2, SLC27A3, SLC27A4, SLC27A5, SLC27A6, SLC5A6, SORD, TBXAS1, TECR, TECRL, TNFRSF1A, TPI1, UCP2, VNN1, VNN3
